GO term: synaptic signaling
Species: Danio rerio
Database: Gene Ontology annotations
Description: Cell-cell signaling to, from or within a synapse.
Identifier: GO:0099536
Parent terms: is a cell-cell signaling
Child terms with annotated genes: postsynaptic signal transduction (19); trans-synaptic signaling (188); synaptic signaling via neuropeptide (1); signal release from synapse (31)
Aspect: biological process
Evidence codes: IBA biological aspect of ancestor; IEA electronic annotation; IMP mutant phenotype

Genes annotated directly (5):
- chrm5a (cholinergic receptor, muscarinic 5a): involved in, IEA
- chrm5b (cholinergic receptor, muscarinic 5b): involved in, IEA
- grm1a (glutamate metabotropic receptor 1a): involved in, IEA
- rab3gap2 (RAB3 GTPase activating protein subunit 2 (non-catalytic)): involved in, IBA
- scn1lab (sodium channel, voltage-gated, type I like, alpha b): acts upstream of or within, IMP PMID:27305978

Further genes annotated to more specific terms (196):
snap25a, cacna1ab, chrm2b, cbln20, unc13a, si:ch211-251b21.1, chrng, syt7a, drd5a, slc17a6b, als2a, synj1, hrh2a, si:ch73-278m9.1, syt2b, glra4b, apba2b, drd4a, si:dkey-247m21.3, nlgn3b, syn2a, sv2ca, si:dkey-175g6.2, gabrb4, slc17a7b,
drd7, glra4a, gabra1, syn2b, or90b1, chrnb4, grik3, dlg1b, c1ql3a, grid1b, htr4, sv2a, lin7b, chrna11, chata, prr7, syt11b, pdzd11, slc18a3b, napbb, otofa, sv2bb, apba1a, chrna10a, lin7a,
drd4-rs, gabra5, htr1aa, htr6, syt5b, cbln11, gabrg1, grin3ba, syt13, gabrb2a, slc17a8, c1ql1l2, cadps2, syt3, grid2, kpna1, chrna2b, unc13ba, gabrr1, grik4, htr7a, grik1a, htr7d, lrp4, grik6,
p2rx8, gria3b, cep89, chrna10b, snap25b, slc6a2, slc5a7b, apba1b, drd2l, chrm4a, chrna8, chrnb5b, chrm1a, slc18a3a, syt10, cnih2, stxbp1a, grin2aa, snap23.1, chrnb1l, elfn2a, chrna4a, dlg4b, unc13c, syt9a,
elfn1b, grid1a, dlg4a, syt11a, htr5aa, syn3, hcn1, gabrd, exoc4, grin1b, si:dkeyp-74b6.2, insyn2ab, ric3a, chrna9a, grin2ca, nlgn3a, glra3, pnoca, syt7b, p2rx3b, chrm3a, cadpsb, gabra2a, doc2b, th2,
gaa, glrba, c1ql4a, insyn1, p2rx3a, dlg1a, gria2a, dlg3, snap29, rgs8, htr7c, p2rx5, unc13bb, chrnb5a, gabra6b, syt1a, si:ch211-264f5.8, rims3, syt6a, chrne, cplx1, dlg2, elfn1a, cbln17, chrna1,
p2rx4a, drd3, gabra6a, snapin, gabrb3, taar19s, gabrb1, chrna3, htr2aa, pcdh19, sncgb, si:ch211-176g13.8, syn1, snap47, htr1fa, chrm3b, c1ql2, npas4a, or90e2, slc17a6a, chrnb2, grik2, kcnq3, chrm4b, grin3bb,
insyn2aa, htr7b, snap23.2, chrna9b, necab2, htr2cl2, glra1, hdc, drd1a, syt2a, c1ql1, grin2bb, grik5, cadpsa, gabrr2a, cbln12, grik1b, si:dkeyp-110c7.4, apba2a, gabrr3b, drd5b
